Organism: Homo sapiens
Source: miEAA, GO Annotations indirect mature

microRNAs (18):
- hsa-miR-1252-3p
- hsa-miR-143-3p
- hsa-miR-4789-3p
- hsa-miR-377-3p
- hsa-miR-3662
- hsa-miR-4770
- hsa-miR-4708-5p
- hsa-miR-329-3p
- hsa-miR-3941
- hsa-miR-4775
- hsa-miR-6088
- hsa-miR-8485
- hsa-miR-335-3p
- hsa-miR-362-3p
- hsa-miR-4789-5p
- hsa-miR-5011-5p
- hsa-miR-603
- hsa-miR-190a-3p

microRNA set: positive regulation of gamma-delta T cell activation involved in immune response (GO:2001193)
